MHC class Ib protein complex
Mus musculus, miEAA, miRPathDB GO Cellular component mature

microRNAs (2):
mmu-miR-1960, mmu-miR-378a-3p
